YY1_HepG2_hg19_2 (part 2 of 2)
Homo sapiens, Harmonizome dataset ENCODE Transcription Factor Binding Site Profiles

Set type: transcription factor binding site profile
Association: gene-transcription factor binding site profile associations by binding of transcription factor near transcription start site of gene in cell line
Measurement: transcription factor DNA-binding by ChIP-seq

Genes, continued:
ZRANB2, MIA2, ZNF277, ANKRD36, MTDH, GDPD3, ZNF561, C2orf42, CYP20A1, TMEM183BP, ALG2, NDUFB11, NCSTN, PMVK, CAPZA2, SERPINA11, DDX5, KCMF1, NFS1, C22orf46P, MRPL54, TRAPPC6A, KLHL42, PPFIBP1, PPIL4,
SUPT7L, SLC7A5, ZGPAT, B9D1, PRNP, GCN1, SREK1IP1, SH3BP5L, ARID1A, VAMP2, ANGEL2, PRKACA, LRIF1, MPZL1, ALDH6A1, RIMOC1, ATF1, TBC1D15, RAC1, URM1, ANXA2R, ST7L, HSPA9, KDM2A, CCDC90B,
SLX9, RPRD1A, ATP5F1A, TSHZ1, VPS72, FAM169A, MCU, ARHGAP5-AS1, C1orf50, FOXQ1, LOC648987, HNRNPA1P10, MST1P2, GTF2I, STK40, PRDX2, PAWR, ZCWPW1, NID1, H2AZ1, ITM2B, TFRC, TUBA1B, PHF5A, PLD3,
TAF5, ATPAF2, XRCC1, ABCD3, FNBP1, HERPUD1, C8orf44, WDR20, POGLUT2, MED29, ZNF197, MIR3656, MRPL20, CTDSPL2, GAS2L1, EIF1B, POLA1, CCDC40, TSC1, FDXACB1, ZER1, SMC4, MYO19, CWF19L1, PCED1A,
AP5M1, BTN2A1, SELENOP, ANKRD37, ZNF81, MBOAT4, VPS45, HMBOX1, KAT8, RANBP9, TOP3B, KPTN, P3H1, PHIP, CREM, BIVM, SFPQ, CTBS, TPRKB, ZNF585B, COQ5, SMC5, NUDT1, RPL22, DICER1-AS1,
UNC13A, ZSWIM1, HOXB5, CDK5RAP1, ANKRD54, MRM3, CBX3, INO80B-WBP1, ZNF615, STK35, MARK2, TCEANC2, DUT, UQCRC2, RNF13, BCDIN3D, ETV4, ZNF18, ZNF678, ZNF219, NUMA1, NDUFV2, KIF21A, ZNF394, PALB2,
ZNF445, AP5S1, ZC3H7B, SH3YL1, KRABD5, SLC66A3, PRAP1, YJU2, UBE2Q2, HIKESHI, TRIO, PXMP2, RPA2, DDX50, TUBG2, CREBBP, ACO2, EIF1AY, ADPRM, GEMIN6, UHMK1, PTCD2, TRIP12, SRPK1, CTNNB1,
SDC1, HNRNPU, PFKL, MIS12, POLD3, NUDT21, RPS6KB2, BABAM2, SLC7A6, CCDC43, LRP11, ZNF544, CCNYL1, USP1, RHOT2, TAS1R1, HNRNPK, PSMB4, TCF7L2, SLC25A16, TOMM20, ATP5F1B, C1orf53, TIMM17B, NUP205,
POC1A, MIR636, VPS11, CKS1B, CDC37, POLR3C, DUS4L, HNRNPUL1, CCDC51, ZNF629, CERS4, UNC119B, IDH1, OGFOD1, SEZ6, H2BC12, MRPS30, ETF1, COG5, CIAO3, GPN3, MAP3K1, APOL1, ALG12, PHF19,
CHMP4A, GINS1, ZNF624, DYNLT2, U2SURP, TAOK3, GGH, RBPJ, NFATC2IP, PIP5K1A, SDHC, CALR3, HOOK2, ARFRP1, ZNF300, KMT2A, TPD52L2, PYGB, AMD1, GOLGA4, XPC, ZDHHC12, BAG4, INTS2, FIGN,
SLC2A3, SEC24C, OSBPL11, HNMT, PRCC, APC, KMT5B, EPC2, NBR1, RAB22A, DUSP11, TAPT1, WDR73, OSBPL9, USP47, PPP6R3, FAM193B, HTT, USP18, UFL1, PAFAH1B1, RDH10, RWDD1, PIN4, ZFYVE26,
XPO7, DIABLO, UBA2, HCFC2, CABLES1, NCAPH2, POP1, MVB12A, TOR1AIP1, LYRM2, LOC644961, JMJD6, NAA38, ADAT1, ENO3, RAB43, ST3GAL2, HIF1AN, NAF1, STK36, EXOG, SLC25A12, POLE4, CCDC163, CLOCK,
NSRP1, MIR3124, GNL3L, WBP2, KLHDC4, PCCB, LOC100131655, DCTN4, YBX3, ZMPSTE24, CRBN, SRF, IGHMBP2, LIMK2, SKIL, ILF2, GPER1, CPSF2, CAMLG, MARCHF7, EMC1, LOC100128164, SEPTIN8, TMEM101, GNA13,
TOMM7, DIDO1, RPS9, CNOT12, RAVER2, TAPBPL, DDX19A, MTX3, SNX25, KTI12, ZNF251, CHAMP1, UAP1, MYG1, TAF11, GOLPH3, PEX14, NIPBL, REPS1, USP37, ELOB, ZBED5, TRMT10A, SLC30A6, PPP1R3E,
LOC81691, SLC10A7, TYSND1, MRPL11, EIF4A2, RUNDC1, STX10, SINHCAF, RBL1, DYNLT1, SNORA84, TRMT61A, RPRD1B, LCOR, BOLA3-DT, SNX21, IFRD2, MPZL3, DOK1, TMEM267, ETAA1, YAE1, CPSF7, TRIM41, PLCG1,
FOXK1, ECHS1, ERAL1, OSGEP, CLDND1, LSM12, MED27, GLS, RNF145, STMN1, PHACTR4, RPP30, RAB32, LMAN2L, BRCA1, PLAA, CUL1, MANF, SETD6, ZNF292, CAMTA2, SCMH1, SNORD95, ALG5, PXT1,
NELFA, CFL2, ZNF680, PGRMC1, MIR4738, IGBP1, RPL18, STAG1, ZNF827, ICE2, AARS2, RAB14, EIF4G2, CPSF6, PPIH, ZNF260, PRPF4, LEPR, CFAP184, RIC8B, THUMPD3, RIF1, PCNX3, RPS3A, XKR7,
UBAC2-AS1, ZNF790, CIAPIN1, SNORD58B, MIR3143, KNTC1, ADH5, DYNC2I2, TSACC, SLC20A1, GATC, CEBPG, GON4L, FAM161A, INTS3, MUTYH, H2AC13, ENKUR, PURA, LYPLA2, INTS13, HDAC1, DMTF1, H2AC6, TAB2,
DAP3, PRDM15, LRP6, DYRK1A, PSMD11, GPATCH2, CCT6B, GGA3, BTBD1, EME1, ABCB8, HDAC8, SNRPA, MSRB2, NSA2, ORMDL2, METTL1, ADSS2, MBD3, ABHD12, ZNF2, ODC1, DIP2B, DYNC1LI1, LYSMD3,
RPL18A, CDCA5, TYW2, MOK, EXOSC6, SNRNP40, CFAP61, C1orf174, PRKAB2, NME1, NDUFC2, ASB9P1, MCM5, BCKDHA, SNX17, HINT1, ECH1, RPL15, SCLY, BARD1, DNPH1, SPEN-AS1, SDHAF2, SF3B1, ZKSCAN7,
SDF2L1, MIR3651, LSM11, MRPL16, PRH1-PRR4, PIPOX, FLJ33534, TIAL1, ZNF282, BMS1P4, THAP6, TRIM14, AGPAT1, ISOC1, PIP4K2B, PFAS, EPB41L5, CFAP52, C14orf93, MLST8, DKC1, SCAND2P, ING2, TTC27, AP4B1,
LPCAT4, SHARPIN, RBSN, TOR1B, ZDHHC17, NAP1L4, PAFAH2, IDUA, POGLUT1, EXT1, FTH1, CTDSP2, EMC2, EEFSEC, PSME3IP1, TPGS2, GRB14, COPE, ZZEF1, NT5DC2, C5orf15, MOCS1, ARHGDIA, GATD1, MRPS10,
TACC3, RPF2, RPL10, XPR1, EEF1AKMT3, UPF3B, UBE2Z, MIR663A, BAZ1A, ZNF781, DYNC1H1, RUVBL2, RNU12, SMG7, ZNF181, SWT1, GLMN, BCAP31, SPAG5-AS1, RBM26-AS1, AFG2A, UROS, SMARCD2, TNPO1, FBXO11,
ATG4B, EIF3J, GLG1, CILK1, DROSHA, MIR618, SELENOK, COQ2, ARF1, WRNIP1, N4BP1, SETD3, SORBS3, C11ORF48, SERPINC1, NEK4, LMBR1L, NUP50, TMEM175, MIR3184, IPPK, TVP23C-CDRT4, VEZT, HCG11, LOC728752,
ELL, CYFIP2, NBAS, FAM47E-STBD1, FOXM1, FCHO2, RBM41, CUL2, CAMK2D, POU2F1, CTDSP1, TMEM181, RPAP1, DDX54, NUP153, EIF4G1, ARK2N, UBA52, ZNF587, IFT38, ZNF134, TUBB3, UQCR10, THOC5, LOC100129518,
TTLL11, ATXN10, DCAF10, POLR2A, INTS7, PIGW, CSAD, SLC39A13, APOA2, FAM86C2P, HSF2BP, TFCP2, ANP32B, MYADM, NDUFAF6, NCBP1, MTMR8, SMAD1, DDB2, POLE2, ELP2, FKBP3, FAM86FP, INO80C, ZNF740,
YWHAG, TOLLIP, RPL24, MPDU1, EAPP, ZNF43, EMSY, HSPA8, LRIG2, TCEANC, FUNDC1, ZNF253, NR2F6, COG1, DMWD, HAGH, ZNF614, GK, ZHX2, SF3B2, SEC62, SAP18, ASF1A, IQCK, MTA1,
LRRC47, SLC14A2, QRICH1, RLF, PPIG, ZNF431, FLVCR1, KLC1, HCFC1, RPL21, MEF2A, CCT6A, DKK1, ATP5PF, RECQL5, WDR87, HSD11B1L, MARVELD2, PUDP, PARP10, HNRNPC, MSH2, DNAJA3, POLR3E, ERLEC1,
DDX39B, YOD1, FBXO21, MMP15, LOC643770, SNORD50B, NFX1, DNAJC14, MTG1, LOC150776, MALAT1, NIPSNAP1, AAMDC, UBAP2, SHF, PPWD1, TNNC1, PRM3, JTB, AURKAIP1, FAM8A1, TMEM242, CFAP20, ABHD14B, AANAT,
RLIM, WDFY1, TST, PYGO2, HECTD1, HECTD4, TUT1, XPO4, TMEM79, SLC35B2, DMAC2, MLLT10, MAGEF1, CHD8, SCFD1, LARP4, TOB2, MED13, SNHG9, ECI1, ERCC5, TTC13, WBP1L, GTF3C6, RNF7,
PIGU, SIKE1, STXBP2, NONO, LINC01547, EBP, PEX6, CD46, EIF3A, THBS3, POT1, GTF3C5, LSM3, MYL6, ACAA2, MAU2, SNRPD1, MED1, MUS81, NPC2, ZNF630, TMEM217, ARHGEF39, ELAC1, TASOR,
PET100, CPSF1, ABRAXAS2, FAH, DNAJC18, EXOSC1, SNORA64, FRA10AC1, AK3, PALMD, RER1, LRRC37A3, WDR33, PPIL1, GINS3, LOC100130691, RRN3, C12orf43, EIF3I, SUGT1, MAML1, MRPS16, TVP23C, PATZ1, SPPL2B,
CREB3L2, AARS1, C14orf119, MBNL1, ZDHHC16, MIR3142, NAGPA, TAX1BP3, MASTL, OAZ1, ZNF335, FAAP100, AARSD1, C9orf72, DDX52, TLE3, GTPBP1, EXOSC5, ZBTB4, IMP3, UBN2, EIF3H, CKLF, RUSF1, CNOT7,
LINC00471, ZNF493, SLCO4A1, PEDS1, ANAPC1, ZNF551, RAP1GDS1, TXNDC9, NADK, ZNF211, RPS15A, VKORC1, COBLL1, SLC17A2, PSPH, TNRC6A, NEK6, KCTD3, RPL31, EIF4G3, LINS1, WAPL, RPS25, BLOC1S5-TXNDC5, ATXN2L,
STAU2, VMAC, LOC100507217, BRPF3, FRAS1, DIS3L, SUPT6H, SNORA50C, PER1, CHCHD5, FKRP, ATIC, H2AC21, LRP2BP, PRPS1, NDUFS3, QPRT, CRTC2, C8orf33, LRPPRC, NBEA, MITD1, TMEM131, RRBP1, NASP,
PMPCB, CLCN6, ZSWIM3, TRAF3IP2-AS1, EPN2, HASPIN, RAB28, VPS35, SLIRP-OT1, BSG, KIF20A, CLNS1A, CA5BP1, TXNL4B, IER2, H3C7, C9orf40, EPHA2, PAXX, CDC123, ZNF689, SNRPF, MEPCE, TEN1, HTATSF1,
ASXL1, RAD1, OXSR1, WASL, HIGD1A, PPP2R1B, HADHB, RHNO1, NIPSNAP2, PPP1R12B, PTPRK, INTS6, SRP68, ZNF184, NRDE2, CFAP418, DNAJC11, PRPSAP2, RNF121, TCP1, SMPD4, SFSWAP, CDK5RAP2, NARF, SLC18B1,
LMLN, EIF2AK1, MALSU1, COMMD3, PTBP1, OPA3, SALL4, SRCAP, HNF1A, GSTA4, SNX2, CARS1, ZC3H12C, NFKBIB, TBL2, RPS15, PDE4D, CHD4, DHRSX, LINC00479, TROAP, SIRT7, RBL2, YTHDC2, NACA,
PCCA, GPX2, TTC7A, PARP9, RAB1A, TM2D2, COPS4, GPN1, ACTR2, MRPL1, LRRC27, GTPBP4, MED18, TBC1D2, MIR3193, LBX2, COX20, ATG4C, TMEM94, U2AF1L4, TRMT1L, IL4I1, TUG1, DOLPP1, PGAP3,
DAP, PAPOLA, MOCS3, TADA2A, CEP70, RREB1, CYP1A1, AKT1S1, EIF4ENIF1, TSSK6, ATG12, ASPSCR1, KBTBD2, SLC39A6, ATG16L1, ALG3, NKIRAS2, ZNF148, F5, PCSK7, CCDC9, MZT2B, TM9SF1, ABT1, ZNF85,
XPNPEP1, DOT1L, RPL7A, TMEM256, IDI1, CDIN1, NCBP3, SNORA33, MTFMT, NAXD, VAMP1, MNT, ZBTB3, GATB, RRS1, CNOT6, ACADM, GLRX3, FIBP, ZNF518A, KCTD5, ATP9B, SNORD61, RAN, TP53,
ZNF155, NTAN1, STX16, KRT18, CCDC77, THADA, MIA3, TSLIG1, HAUS1, MIR3912, C7orf25, LANCL2, SCAND3, UMPS, NCKAP1, BMPR1A, KLC4, TEN1-CDK3, UBL3, PYCR2, FOXA3, RMND1, EXOSC2, NOCT, MRPS34,
COX8A, CCNB2, CAPRIN1, PPP1R14D, C8orf76, ABCE1, FLJ21408, TMEM192, PNRC2, APOOL, DEK, USP7, PARP1, TMEM177, ISOC2, DNAJB12, USP32, KDM8, TERF2, INTS12, IFNGR2, MIR658, COX6A1, HMGCL, PPP1CC,
LINC00273, MTHFS, DNLZ, MFN1, CA5A, CBX3P2, GDE1, CFAP119, GADD45GIP1, TBC1D17, ATP13A1, GPR155, HEXIM2, GLB1, PLEKHH3, CLK4, CCDC88A, FLJ36777, EIF4A1, MRPL53, ENTPD3-AS1, MIR659, PNPT1, PCBP1-AS1, ETFDH,
RPL28, TAF8, PSMC3IP, USP46, LMAN2, RPL13A, DCLRE1A, SSR4, CCDC59, DLG5, KIF9, HSPE1-MOB4, H2BC3, ZNF484, NXT1, B3GAT3, EIF2AK2, ZNF8, CHN1, ICMT, SS18L1, ABCB10, REV3L, CYB5B, FXR1,
FLJ42351, PRR14L, SRRT, SLF2, EIF3F, COQ9, ARHGAP5, BLOC1S2, GCFC2, CYB5R5, SEC23A, MIR4434, XPO6, SPCS1, DHFR, DTD1, FARS2, CNOT9, COX7C, ERGIC2, MAD1L1, SRSF6, SNORD58A, ZC3HAV1, DBT,
POC1B, TERC, TCIM, ACTR5, RPL37A, PIGL, MRPS7, ARHGAP1, HDGF, ADRA1A, RBM48, TSNARE1, ZNF121, POGZ, H4C2, FAM86EP, MYO1B, EXOC2, IGDCC3, WDR12, BRWD1, ENO1-AS1, EIF2B1, FAM86DP, SIX4,
ACADSB, RTEL1, CASD1, AKAP1, MIR4781, THUMPD1, ANAPC11, SETBP1, ZNF688, CLK2, NDUFS7, RPS5, MRPL39, CDAN1, ZNF668, IPO11, NDUFA3, BRIX1, ZKSCAN2, LRIG1, TWF1, MRPS35, RCC2, ADAM9, ANKFY1,
BOP1, MRPL18, ODAD4, REEP5, NIPSNAP3A, CHTF8, PRPF38B, GSTCD, COPB2, ATRN, SPTBN1, TRAPPC6B, GPATCH8, LRRC75B, ID1, MARCKS, CTH, TCF12, SNRNP200, TM9SF4, PJA2, RPL23A, DDX28, LOC441204, NSD3,
WDR11, GNAQ, LEO1, MED16, ATP7B, AFMID, LINC00112, GSTA2, POLG2, GNRHR2, CCNL1, APOH, PEX19, HSD17B10, CLHC1, EXOC5, PIK3C3, PNRC1, KCTD17, ZNF182, ARPC3, ZFP36L2, RCHY1, HPS5, LIN28B,
GBE1, KANSL3, FBXW8, TYW5, METTL17, DENND4A, COG8, PPP1R14B, FBXO4, AGFG1, HBP1, RPS19BP1, NAA15, PEF1, SETD5, PHB2, TXNIP, MDC1, ZNF830, THEM4, AKIRIN1, RAB21, PHF8, CHCHD10, RCOR3,
EPS15L1, HSD17B11, EHHADH, MANEAL, NUDT6, FBXL6, TMPO, ODR4, SPOUT1, IL17RB, TUT4, MIR3613, NCOA2, H2BC4, DCLRE1B, MARS2, NUDT3, ARGLU1, XAB2, PSMD5, TIMM44, METTL2A, PPT1, NFYA, NME3,
USP10, COA3, NDE1, DHX29, SNORD2, SNORA78, FAM120AOS, ZNF432, ARF3, SKIC8, INO80E, MPND, RSPRY1, CWC27, SLC25A46, NDUFB10, PPP5C, PANK3, CNTD1, STAT5B, MIOS, EPCAM, BRAF, RNU11, MTMR2,
RFC2, SNORD59A, FUS, HSP90AA1, CCNT2, NEK9, COMMD10, PAXBP1-AS1, CYP51A1, MIR3687-1, DDX55, ECPAS, TMEM69, KIF5B, PPIE, ZNHIT1, BMI1, ZNF227, ECI2, PCM1, SEC31A, GIT1, ATG13, H4C3, C4orf46,
RUFY1, NTHL1, KDM4C, HNRNPDL, CLTC, UBE2G2, ZFX, SSBP1, RTCB, MISO1, OSTC, COMT, APH1A, KAT7, MORF4L2, FBXL21P, RRP7BP, PEX39, MCM4, EXOC7, PTP4A2, TSPAN6, ARPC1A, NUFIP1, RAP1B,
BCL2L2-PABPN1, SCAMP1, PPAN-P2RY11, LRBA, MYO5C, NLE1, PTP4A1, ARHGAP11B, ZNF490, SEPHS1, KDM4D, CSNK1D, C19orf53, SF3A3, ZNF625, RSBN1L, CERS5, PHYHD1, CDT1, SLC25A45, EIF5B, H2AC7, PTPN1, SNORD76, S100PBP,
MTOR, RPL3, AMPD2, NCBP2, LHPP, MRPL27, UBE2Q1, AP1M1, GIGYF2, ABHD5, FBXL19, DCAKD, COA4, CEP126, TTC31, CARD8, PPP1R12A, PTGR2, STRN3, LNPEP, PDSS2, H4C4, SSR1, TAB1, LOC93622,
CEP97, SELENOO, MOGAT1, RASGRF2, MDP1, FAM161B, DNAJC15, TOP2B, MRPL38, NUP62, BCL7A, PRORP, SPTLC1, DNAAF9, OSCAR, PROSER3, SWSAP1, MRPL32, RPL11, MDM4, CASC3, PNN, KATNBL1, PTBP3, ORMDL3,
SCN8A, RNF19B, GPR107, ANAPC5, METTL4, TIMM8B, SYNJ1, C16orf95, CWC25, PTEN, LETM1, MIPOL1, TIMM50, ZNF358, SLC25A37, BAMBI, SACK1D, ACTR3B, FABP5P3, CNOT10, H2BC21, HEXIM1, FARSB, NUCKS1, TDG,
FOXA1, C1GALT1, COPS6, MED11, VAC14, PRMT7, NAPB, FARSA, PSMD9, PPP1R3G, SCYL3, MRPS28, PAICS, GINS2, PTRH1, LIN9, CDKAL1, KIF15, AHI1, ALG9, GLYR1, TTK, CLCN5, ALKBH6, ARSB,
ABTB2, ZNFX1, NET1, MIR3648-1, TEPSIN, SNORA3A, PTGR3, MTIF2, IARS2, E2F3, CCT8, GAPDH, MIR4638, ZMYND8, ZNF429, FNBP4, NDC1, LOC100289511, ATF5, CAB39L, ZCCHC10, SNORD28, PRDM10, RBM12, CYB5D1,
DOCK6, INPP5A, EED, ZC3H10, MNAT1, SLC7A1, ATXN3, MIR4426, LUC7L2, NAP1L5, CP, NAE1, SCO1, PIGO, HDAC4, MRPS27, ATN1, IPO4, ALDH3A2, AP2M1, ACOT13, POLDIP2, IDH3G, SNX14, ZNRF3,
FHIP2B, BANF1, SMIM26, INKA2, LRR1, POLQ, RAB24, ACTR1B, GNB1, SNORA71D, E2F4, NUTF2, LOC100129917, RSF1, ASB8, MYEF2, AKAP7, MLX, MICU1, EFNA1, SIRT3, ZCCHC3, IFFO1, OSBP2, SNORD26,
POLG, GDI1, RNF44, UBXN1, ABCA11P, NMT1, NUDT17, MGST1, TRA2B, CDKN2AIP, MRPS2, ZSCAN31, MTHFR, PPP6C, NTAQ1, PPP4R3A, ABCB7, ADAT2, TRAP1, ARRDC4, COQ4, SNORD35B, HNRNPD, MYNN, SLC25A51,
LINC00324, LRRC57, LINC01011, VPS13B, CDK17, MTHFD2L, IFT70B, NCOA5, C6orf62, ZNF764, PDE8A, TMX2-CTNND1, SAMD15, NRIP1, EMG1, INIP, CEP72, DESI2, SH3KBP1, PHF12, UBE2K, PRKAR1A, PIAS4, TOR1A, MON1A,
POR, HMGA2, SNORD44, RFC3, CNOT11, INO80D, ABCD4, HPD, C1orf56, NDUFS8, PPCS, CNOT2, L3MBTL2, ENDOD1, KIF1B, MROH8, NPFF, CCND1, MAPKAPK2, FAM216A, CHIC2, ZNF516, KDM1B, DHX15, ZZZ3,
JPX, RARS2, PTCD3, MOSPD3, SPATA24, LINC00467, SRD5A3, CBX4, ITSN2, SLC2A10, TTC21B, TMA7, WDR83OS, ZSWIM7, MID1IP1, PHAX, ACP2, SNRNP48, MKRN3, LGALS8-AS1, CTDNEP1, TET2, UBE2D2, CLK1, PCBD2,
TARS3, TAB3, MRPL45, PWWP2A, TBC1D14, CCP110, SOCS3, TMEM123, YME1L1, HEATR5A, WIZ, ARID4B, ZNF487, MTREX, ZXDB, POLR3A, ADSS1, S100A13, SLC22A4, NCOR1, DDX6, SNHG11, PSMD3, LENG1, EXOSC9,
PRKAR1B, LRRC46, NUDT9, ARFGAP2, RGPD8, C15orf40, CDC42, YIPF6, PMPCA, HLCS, FYCO1, TMEM187, SP3, ZWINT, CIPC, DTWD2, FBXL9P, TRIM65, PPM1D, MED12, ZSWIM6, BBS1, LIAS, ANKRD13C, MIR130B,
ZNF331, LOC100131564, RMI1, TMCO1, NRBP2, BCL2L1, WEE1, ASH2L, STRADB, TRIR, MRPL44, ZDHHC3, PAN2, YARS2, ODAD3, CPPED1, CLINT1, GLO1, RPL13, SNORD104, SHLD1, THAP2, CENPH, TTC1, LDLR,
MRPS11, DZIP1, UROD, ZNF517, PCF11, METTL14, ACIN1, KLHL17, SNORD48, HJURP, WDPCP, BCL2L11, LOC100132356, ARPP19, ZNF772, INTS8, ARL6IP6, SART1, DTYMK, UBE3B, MAL2, SRSF10, SIPA1L3, ATRAID, C1orf52,
CCND3, TPI1P2, COL27A1, ZNF606, UBE2R2, MIR3655, SNF8, KDM6A, HIBADH, CAMKMT, FBXL12, REV1, SRSF1, KRAS, LEMD2, ZBTB5, CHFR, R3HCC1L, LPIN1, TBC1D16, B3GALT6, UFD1, DEAF1, SPATA20, USP24,
MIR1292, BNIP1, PHKB, EGR4, SIRT2, SOCS5, LOC153684, EEF1B2, OVCA2, TP53RK, ARMCX6, GLTPD2, CCDC121, AP4E1, STOML2, GART, SNORD55, MTF2, SF3A1, MAP1S, TOGARAM1, BFAR, LATS1, EIF2D, PSMB7,
NAT10, RBM14, DPCD, BTBD2, CBLL1, DUS3L, ZMYM4, ZFY, STT3B, ZNF749, SUMF1, MGST2, FAM222B, YWHAQ, TMEM272, PPA1, BOD1L1, MDH1B, LOC642852, DLG1, WDR74, RAB4B-EGLN2, IFT80, LOC100131347, CHPT1,
RASSF3, SMIM20, KRI1, CNOT3, HARBI1, BAZ2A, H2BC5, H2BC17, CCT6A2P, NANP, H1-2, EIF4E2, MT2A, MSTO1, AFG3L2, ERCC8, TAF6, SLC5A6, RBBP6, RSPH6A, ATL2, GABPA, ASB7, PHF2, SSB,
SLC35F5, TMEM18, PPP2R5E, RBBP5, IL17RC, C19orf44, PEX7, RILP, MBTPS2, LOC100507557, TBC1D12, GPATCH4, SUOX, TMEM14B, WASHC4, VCPIP1, MAP4K4, SRRM2, IREB2, LOC652276, NDFIP1, DGCR8, TTC5, FBXO43, RHOA,
VIRMA, NIF3L1, ZBED6, SIRT4, MMAA, SLC33A1, CRYZ, CTSA, CCDC124, NDUFC1, SMAD6, EIF1, ABHD14A, PGD, GID4, UCP2, SUGT1P3, FBXO36, PLAGL2, ERI3, ARL5A, YAP1, HYPK, IGF2BP3, YLPM1,
PDS5B, EPRS1, CDC14A, LOC100507053, ATP6V0A2, ALDH1L1, SATL1, TM2D1, SLC25A5-AS1, SNORD101, PTPN11, GOLT1A, TAF7, ZNF345, CWF19L2, HSPA13, NEU1, TSKU, EXOSC7, SMARCA5, KBTBD8, NPC1L1, RNF40, EEF1G, ERCC6L2,
HELQ, SKAP2, HSPA4, ZBTB35, MED19, RHBDD2, TMED9, CHD6, TRIM13, MAPK13, SNRPD3, ELP4, TYW3, PIGT, H4C11, RHBDD3, ARMC8, ACAT2, GID8, TUBD1, LMF2, ENTREP3, SPHK2, DDX21, EID2,
ALG10, NFKBIA, UBIAD1, SUCO, ARHGEF1, TMEM258, MORN1, ALG11, ELL2, PPP4R1, GABPB1-IT1, MRPL49, FAM234B, ZNF691, ATAD2B, MRPS23, VTA1, ATXN2, SGSM2, GIT2, ZNF620, THAP8, RAB4B, SLC25A39, POFUT4,
PTBP2, SNORA6, CRY2, TRIM8, NEK3, PAPOLG, NFYC, PMF1, UXT, SLC25A13, MMS19, VPS36, EBPL, IFI6, NT5DC1, ANKRD24, POLL, SLC35D1, CEP135, POP5, ZNF559-ZNF177, BCLAF1, ORM2, UBALD1, ATXN1L,
CSTF2T, RAD51AP1, PRR13, ZNF230, LOC100289361, RPL29, NSG1, USP6NL, LSM5, UTP3, NRBF2, TVP23B, IMMP1L, RPAP2, ARMCX5-GPRASP2, CRLS1, CHM, WDR4, SSBP2, ZFP37, RWDD3, WDR82, EEF1A1, ST7-AS1, NAA50,
ANKRD13C-DT, GLYCTK, XBP1, ZFP91, GTF2A1, DALRD3, GTF2H5, RNASE4, MARCHF6, WDR27, MON2, ANKRD18A, GPALPP1, MIR4757, MECP2, PRRC2C, TMED10, NAGK, TMEM42, SAFB2, AHR, REXO1, TOP3A, SFMBT1, ZNF226,
ZNF3, LSG1, SNORD18A, UBXN2A, RAD9B, HMGN4, TRMT13, PARL, DDX42, SLC35A1, RBBP4, INTS15, DCBLD1, MAIP1, MTX1, MED4, PCNA-AS1, SRP9, TRAPPC13, SNORD74, CDV3, LOC100287015, RPL36, FAF2, TAX1BP1,
SPAG5, NEURL2, DHX38, CALM2, SNORA57, HP1BP3, CNIH1, VAT1L, EWSR1, PSD, MCRIP1, SEC16A, NINL, SNORD36B, FEM1B, BBIP1, DCAF17, SRSF3, ELF1, CRAT, BAG3, PRM1, BPTF, LAMTOR5, PCID2,
DNTTIP2, METTL3, ZNF700, SF3B3, RECK, KYAT3, HINT3, MIR17HG, ZNF100, NFU1, SPIRE2, TSR2, RPL4, RAF1, C1orf35, CCDC150, NOLC1, MAX, GNPAT, SNTB2, TFB1M, MRPL22, PPP2R2A, RNF25, RPL8,
RABL6, UNC79, GTF2IRD1, C21orf58, MBD4, A2M, TRIM28, APRT, CLPX, TMEM203, SURF2, SNU13, ZNF76, PTGES3, YTHDF1, OBI1, COIL, MCL1, SPDL1, LOC100129361, RIT1, ZNF574, PDCD2, OTUB1, RPL13AP5,
ARMCX5, THNSL1, METTL9, SEPTIN2, HMGXB4, MIR2110, SMG5, TAF4B, HACD2, SNORD35A, SPATA17, ZNF573, RPS6KA4, SPRED1, COX7B, PTRHD1, SUPT3H, HAUS7, MBNL3, ITGB1BP1, RCE1, HDDC3, ZNF562, NPM3, UTP23,
RAB1B, SUCLG2, PGBD4, KLHL20, TCTN2, RNASEH2C, TP53BP1, TRIP4, DSG2, ZNF837, GAN, PLOD3, NUSAP1, BAIAP2L1, VEZF1, ZNF408, TMEM25, ISCA2, MIR425, ZSCAN26, MED21, NBEAL1, PTPMT1, MRPL23, SHCBP1,
TPR, ANP32E, ASXL2, ROMO1, PLA2G4C, FDX2, WASF1, DUS2, METAP1D, SRSF2, PPP2R3B, MRPS33, COX7A2, SPTSSA, UBAP2L, DARS1, RPL32, MIR611, ZNF17, REST, SLC45A4, ADHFE1, MIR4522, LOC143666, TMEM135,
SDHAF4, MCM10, MAPK3, ZNF613, GSK3B, UBC, ZMYND12, ASTE1, LIN7C, CLEC16A, LCORL, STARD10, SNRPB, PASK, RGP1, TBC1D5, TCAF1, ZSWIM5, DDRGK1, KMT2E, ZC3H11A, FASTKD1, GDI2, THAP1, FZR1,
HELZ, LETMD1, EIF6, PYCR3, SRP72, SLC25A5, PLEKHF2, HSD3B7, DRC9, UBOX5, CEP95, DUSP3, KPNA4, SNORD33, MIX23, VPS37A, POC1B-GALNT4, UBTF, DCPS, RBM25, GRK3, CCDC167, RNF2, CRTC3, PRXL2C,
ZNF815P, ABCD1, B4GALT5, ZNF414, BDP1, NUCLEOLIN, KLHL26, TCEAL8, ZNF14, FAHD1, ATP5F1E, NSUN4, LPCAT3, THAP11, UGP2, NDOR1, KAT6B, RPRD2, PHRF1, MLH1, RRAGA, USP5, RSBN1, TMEM11, SLC1A5,
H4C8, KLF7, MAGT1, CD164, TTC16, TAOK1, UQCC1, NFATC4, TAF3, RPS16, RPS23, DDX46, FBXO46, CRKL, OXLD1, WASHC2A, CD99P1, PTPN18, CPE, TTC32, KIF3B, IER3IP1, COMMD9, CREBRF, ATPAF1,
RRP1B, H1-0, ZRSR2, STX18, FBXW4, SETD1B, SMIM15, C9orf163, TBC1D23, VPS35L, ARHGEF40, PCBP1, GORASP2, KIF16B, MIR148A, CCT4, NME7, FOXO3, GIN1, ZBTB17, ALOX12P2, MFAP1, RBM33, SFR1, FAM120A,
GDAP1, TRAK2, BRD3, PRMT2, ZNF398, ABHD10, RBM15B, TRMO, COG7, RNF126, CLN3, HNRNPA2B1, PTDSS2, UNC45A, FTSJ1, OLMALINC, PPP3CC, PEX12, CTNNAL1, MRPS17, MRPL10, ZMAT5, LIN7B, STK39, THPO,
ABHD18, MIR4727, FAM135A, GTSE1-DT, MKRN1, ENSA, B4GALT3, TPI1, MIR320A, ENO1, SEPTIN7, TRPC1, MFSD8, ABI1, SNORD15A, ZNF346, SPATS2L, MACROH2A2, MIER3, ARID2, SMCHD1, ZFAND1, STRIP1, CCT5, PAFAH1B2,
MRFAP1, ELOA, C17orf75, TMEM39A, BAD, LACTB2, WRN, TBCC, CCDC15, ZCCHC8, ATP9A, LOC389247, ACOX3, EXD2, MLLT6, CRELD2, UHRF2, PNMA1, TNPO3, CFAP410, NUS1, JMJD7, CFDP1, HIGD2B, CCDC117,
TLE5, NDUFS4, PSMB3, RAD52, RACK1, RPP38, TSC22D2, POFUT2, HSPB6, SIRT1, RPL30, TRAPPC9, PAK4, TNS1, DCTN3, GINM1, VPS26B, EXOSC3, APBA3, NUP160, RNASEK, GSK3A, TMED4, HAUS8, CCDC157,
FBXO45, WBP1, RFX1, LARGE2, DBR1, PIGV, RGPD5, CCDC25, ST7-OT4, MIR181A2HG, WAC, SART3, NDUFB9, BST2, TANGO6, TMED8, ZNF579, CSNK2A1, ESCO2, PEX13, PCDHB7, PRR14, PLD1, MARF1, TSLIG3C,
ODF2, GTF2H3, KAT2A, RPLP2, ARPIN-AP3S2, ZPR1, SNORA44, TMEM168, MCPH1, BLTP3B, LRRC40, FBXL3, DRAP1, ZNF594, LOC286190, ORC6, RPL7L1, CUX1, PSME4, BRF2, DCTPP1, LOC646903, GPATCH3, HTT-AS, DDX20,
ARFGEF1, PCIF1, DBNL, MTFP1, CIRBP, EBAG9, PMS2P4, UBXN8, PRR11, CCDC12, TRAM1, ATP5MF, HEBP2, FNTA, SLC2A1, INO80, DPH1, AMN1, SEC61A1, PUSL1, PPP2CA, GALK2, HAPSTR1, UBAP1, SYNCRIP,
DHRS2, SIK3, NAA35, ATP6V1A, SNRPB2, TGIF2, KNSTRN, RPP25L, MAP2K4, SCCPDH, KDELR2, SPRYD4, USP48, LMBRD2, JPT1, SNORA21, CEBPA, MCRIP2, PPP2R3C, SBDS, ARPC2, CDK5RAP3, ATP6V1G2, ACOT7, C19orf48P,
ZNF592, GTSE1, RBM34, SNORD12, HDLBP, ANKS1A, NAGLU, FBXL5, MIR632, ALG8, CREB3L4, RPL26, MPHOSPH10, KDM5C, SYP, B9D2, RBM12B-AS1, ADSL, MIR423, AVL9, CCDC47, PYM1, DDX41, ZNF580, APOLD1,
MIR484, CASP8, SNORD29, EIF2B3, H2AC4, POLE3, FUZ, SIRAL1, GRPEL2, TRAPPC3, REEP4, AP3S1, FBXO42, ZBTB21, MB21D2, TRUB1, USP9X, RNF10, SVBP, TMEM208, ATF6, MIR3610, CENPK, RPS27, TAF12,
NEMP2, UTP4, UNC13B, PMF1-BGLAP, BCL6B, PCNA, ST3GAL3, DOHH, YTHDF3, ACSF3, MMADHC, SNRPE, SNHG12, CNPY4, RTN4, ZFAT, CUL5, RBM27, PTPA
